Organism: Homo sapiens
Source: Rat Genome Database disease ontology annotations
Evidence codes: IAGP association of genotype and phenotype; IDA direct assay; ISO sequence orthology

Genes annotated directly (8):
- LIPC (lipase C, hepatic type): ISO PMID:10844597
- IL17F (interleukin 17F): IAGP PMID:36483566
- GH1 (growth hormone 1): treatment, IDA PMID:11986720
- B2M (beta-2-microglobulin): susceptibility, IAGP PMID:16549777
- CDAN1 (codanin 1): IAGP from ClinVar PMID:25741868
- APOA1 (apolipoprotein A1): ISO PMID:2123716
- RPS6KB1 (ribosomal protein S6 kinase B1): ISO PMID:16169275
- ALB (albumin): ISO PMID:1690892 | susceptibility, IAGP PMID:7937781

Further genes annotated to more specific terms (20):
A2M, ADAMTS3, APTX, ATP7B, CARS1, COL4A1, COL7A1, CRB2, FRA10AC1, IL6, MAGEL2, MTTP, NPHS1, NPHS2, NUP107, PNKP, SETX, SLC35A2, STAT3, TNFRSF1B

Disease: Hypoproteinemia
A condition in which total serum protein level is below the normal range. Hypoproteinemia can be caused by protein malabsorption in the gastrointestinal tract, EDEMA, or PROTEINURIA.
Identifier: DOID:9002513
Synonyms: Hypoproteinemias
Parent terms: is a blood protein disease
Child terms with annotated genes: Hypoalbuminemia (22)
